Organism: Homo sapiens
Source: ChEA3 tissue library, heart
Content: genes co-expressed with the factor in samples of this tissue

Co-expressed genes (300):
HIRA, IFNGR2, RPAP1, TCF25, CPNE1, AARS2, SPINDOC, AP1G2, YTHDF2, IQCB1, TRMT5, HOXB4, METTL3, SPATS2, GCNT4, ANAPC4, GALNT6, C1RL, KAT8, CENPL, GABRA2, PLEKHA8, PAK6, MTFR2, PLA2G6,
EEF1DP4, RP11-321N4.5, RP11-1109M24.13, HNRNPA3P7, GRAP2, ZNF672, VRK1, PELP1, HMG20A, MAPRE1, SETD1B, RP11-894J14.5, MUC16, PDE8B, DAND5, KCNV1, METTL16, PPP2R1B, MOB3A, CAPN1, MAP3K11, ZBTB11, ZNF385D, DEF8, DNAJC5,
CES3, ANKS6, ZDHHC2, YPEL5, C3orf38, SIPA1, RALY, ADGRE5, TSG101, SLC30A4, CHML, ANPEP, GTF2I, UBA2, ARL1, ROBO1, PRPF31, PRKCSH, MON2, DESI1, IGF2BP3, UBXN4, TRIM2, ATXN2L, SHE,
EVI5, DHX33, UQCC1, CKAP4, SRSF8, MARK3, LARP4, CHFR, PDCD6IP, DYM, KLF13, CCT6A, RBBP7, SRSF11, NPIPA1, TMX3, LDLR, CUL3, SETSIP, DOCK5, NGRN, TRIM28, MAGT1, TUBB2A, FASN,
KDM5B, CA1, SMARCA5, NPM1P25, RPL19, NPM1P33, VCAM1, CLOCK, HRC, MAVS, PFKL, EIF2S3, PCED1A, PHF3, SEC61A1, ZBTB37, KPNB1, MROH6, PRRC2B, SLC26A11, ZNF837, RC3H2, CUL7, IRS4, E2F4,
RFNG, CLK1, PNMA8B, IFT140, DEAF1, MVB12A, PCSK4, PLD3, PARP1, AKAP17A, LMNA, P3H4, EIF3C, SLC2A1, SLC25A1, PIGQ, ADAMTS13, SH3GLB2, FKBP8, AFF4, RETREG2, APBA2, TMEM91, ARIH1, ABCA7,
TMEM132A, CYBA, TMEM9, KIFC2, TRPC4AP, NISCH, ZNF497, PGLS, AGAP3, WHRN, SLC75A1, RAB34, FAAP100, PGGHG, LRRC56, DBN1, FBXW9, ID3, PRDX4, CORO1B, LMAN2, TMEM221, MAGED4B, FER1L4, SEPTIN9,
LRRC75B, RBM15B, CCDC102A, LRRC41, ZNF783, UNC5B, ARHGAP35, TRAF7, PALM, ADAMTS10, CYTH2, FBXO17, SLC38A10, RNPEP, NAT14, PRXL2B, PTK7, B4GALNT4, NT5C3B, KNDC1, LLGL1, NAGS, DGKQ, EHMT2, RUSF1,
EVA1B, SUPT5H, KDELR1, SEC11A, CDK9, SCARF2, C1orf159, PIK3R2, KLHL17, ITM2C, B3GALT6, PTDSS2, EIF4EBP1, MUM1, CCDC24, HDAC10, BRAT1, ZNF512B, MEIS3, SERPINH1, SSBP4, RPS2, VAT1, VKORC1, FZD2,
NFKBIL1, PGAP6, MOGS, AKR7A2, ATP13A1, PRR7, CMTM3, RASSF7, INTS1, BBLN, RABAC1, DDR1, SSH3, TADA3, CTDP1, PCDHA6, MAP1S, SNX32, LRFN1, FAM171A2, RAB24, MAPK7, ARF5, EGLN2, TMSB10,
STX5, FKBP10, FBXL6, WDR6, HMG20B, AP2A1, B3GAT3, SARDH, GAK, REXO4, MXRA8, LZTS2, PHF13, GATA5, RPL29, CCS, NCS1, CACNB3, PHLDB3, RAVER1, PHF23, MAGED1, FAM193B, SKIC2, GNB2,
NADK, TTYH3, OPRL1, AKR1A1, CCDC78, SSR2, ATXN7L3, MAGED2, YDJC, XXYLT1, CLSTN3, LMF2, TLE6, MAP2K2, CNPY3, SCAMP4, FAM32A, GNL1, VPS16, MIF, UBE2L6, DHRS13, SPATC1L, CFL1, OTUD5

Transcription factor: NFATC4 (nuclear factor of activated T cells 4)
